SMAD9 (SMAD family member 9)
Homo sapiens, ChEA3 tissue library, colon

Content: genes co-expressed with the factor in samples of this tissue

Co-expressed genes (300):
MPDZ, PARD3B, JCAD, AKT3, BMPR2, PARVA, CFL2, PCDHGA9, CPED1, LAMA4, MSRB3, PRKD1, KANK1, CACNA2D1, PKD2, LAYN, DDR2, NRP2, MXRA7, PCDHGA7, HCFC2, TPM1, SAMD4A, FERMT2, ATP2B4,
PCDHGA12, TMOD2, WWTR1, ITGA1, SORBS2, PCDHGB2, AC013461.1, LAMC1, DAB2, ZEB1, FAT4, MYOCD, DIXDC1, PCDHGA2, MICU3, DLC1, CCBE1, ZNF354C, SASH1, IL6ST, PCDHGA4, NEXN, RUNX1T1, GLRB, FBXL7,
LRCH2, PCDHGA11, CLMP, KATNAL1, SGCB, CRIM1, ZMYND11, ANK2, TSPYL5, NLGN1, FBXO30, PCDHGB7, RASSF8, SPART, ARID5B, RP11-382A20.3, PYGO1, PTPN14, RNF180, ZNF532, ATL3, PALLD, LTBP1, PREX2, CHRM2,
CLIP1, PCDHGB9P, PRUNE2, CCDC50, PCDHB12, RECK, PEG3, ATP10D, POPDC1, FGF2, PPP1R12A, PLPP7, CLIC4, ITGB1, RAB23, FBN1, LPP, RNF150, MBNL1, MAP4K5, NRXN3, RIMKLB, CCDC80, MYLK, TTC28,
SVIL, PCDHGB3, BACE1, TCF4, MAP1A, PBX3, CDK17, TNS1, AFAP1, PGM5, FLNC, ANKRD50, TACC1, MID2, SNTB2, HHIPL1, FILIP1, ANTXR2, DMD, KCNMA1, SHISAL1, PCDHGC5, NEK7, HMCN1, BNC2,
PDE5A, PCDHB18P, AMOTL1, NCAM2, SYDE2, LIMCH1, NAV2, MBNL2, FN1, SERTAD4, SLIT2, FAM13B, SLC8A1, SYNPO2, KANK2, ARMCX2, VCL, ZHX3, PPP1R12B, TMTC2, SEMA3C, FYCO1, PLCB1, FRMD6, CALD1,
DNAAF9, ENAH, CAP2, CALHM5, CCSER2, NID2, SCN9A, CNRIP1, PDZRN4, HIPK3, MAMDC2, STARD13, SLMAP, MITF, RAI14, STON1, NALCN, UACA, NID1, NFIA, VGLL3, RUSC2, FILIP1L, MEIS1, SGCE,
PXDN, PHACTR2, GAB1, FHIP2A, CAVIN2, RBMS2, SYNM, FBXO32, HEG1, MRAS, SYNC, AR, CACNA1C, MAB21L2, PRICKLE2, BCAT1, DIP2C, ANGPT1, RSU1, RBPMS, MAST4, FZD4, ARSB, NLGN4Y, DGKI,
PTGER3, COL8A1, TEAD1, SGCD, MEIS2, SORBS1, PCDHB14, ITGB3, CLIP3, AC006116.27, PPP1R3C, EPM2A, HACD1, PIEZO2, NFIB, SULF1, TIMP3, BNC1, SVEP1, DYNC2H1, MAP1B, PCDHGB4, ZNF25, CCDC149, TMEM35A,
GNB4, DCLK2, MTMR9, NTN4, EPS15, ACTA2, TMEM47, SEPTIN11, ERC1, MACF1, DZIP1, PRKG1, BMPR1A, LAMB1, RBFOX2, LMO3, STK32B, FOXP2, CASP12, ZYG11B, RP11-114M1.3, PTGIS, CAV1, RNF217, PBX1,
PCDHB15, HYDIN2, ZNF615, CNN3, DCHS1, ZFYVE9, ZFPM2, ZBTB47, PDZRN3, FIGN, SPOCK1, RABGAP1, CSRP1, SEMA3A, LHFPL6, KCTD12, RAB9B, GUCY1A1, RPS6KA2, EFNA5, DUSP3, CNTNAP1, METTL24, VIM, IGF1R,
NPTX1, TGFBR3, RBMS3, WDR7, RHOBTB1, HSPB8, PDE1C, NECAB1, FLRT2, EPHA6, PRKCA, STX2, TPM2, CALU, PALM2AKAP2, PLN, RTL8B, RP11-57K17.1, ATF6, LRFN5, IRAG1, EEA1, PDGFC, NAV1, KIF13A
